Organism: Homo sapiens
Source: Enrichr library Enrichr Users Contributed Lists 2020
Set type: gene lists contributed by users
Resource: https://maayanlab.cloud/Enrichr

Genes (25):
- DPPA2 (developmental pluripotency associated 2)
- DPPA3 (developmental pluripotency associated 3)
- DPPA4 (developmental pluripotency associated 4)
- GJA10 (gap junction protein alpha 10)
- GJA3 (gap junction protein alpha 3)
- GJA5 (gap junction protein alpha 5)
- NANOG (Nanog homeobox)
- NANOGP1 (Nanog homeobox pseudogene 1)
- NANOGP8 (Nanog homeobox retrogene P8)
- NLRP12 (NLR family pyrin domain containing 12)
- NOBOX (NOBOX oogenesis homeobox)
- OOEP (oocyte expressed protein)
- POU2F3 (POU class 2 homeobox 3)
- POU3F4 (POU class 3 homeobox 4)
- POU4F2 (POU class 4 homeobox 2)
- POU4F3 (POU class 4 homeobox 3)
- SOX21 (SRY-box transcription factor 21)
- TET1 (tet methylcytosine dioxygenase 1)
- TRIM50 (tripartite motif containing 50)
- TRIM58 (tripartite motif containing 58)
- TRIM71 (tripartite motif containing 71)
- TRIM75 (tripartite motif containing 75)
- TRIML2 (tripartite motif family like 2)
- UBE2QL1 (ubiquitin conjugating enzyme E2 QL1)
- ZAR1 (zygote arrest 1)

Set: Embryonic developmental genes
